Gene list: GOBP_MEIOTIC_SISTER_CHROMATID_COHESION
Species: Homo sapiens
Database: MSigDB 2026.2.Hs, GO biological process
Description: meiotic sister chromatid cohesion
Exact source: GO:0051177

Members (20):
BUB1, BUB1B, ESPL1, GTF2B, HORMAD1, HORMAD2, MEIKIN, PPP2R1A, PPP2R1B, PPP2R5C, PPP2R5D, PTTG1, RAD21, RAD21L1, REC8, SGO1, SGO2, SMC1B, SMC3, STAG3
